# cellular response to sterol

Organism: Sus scrofa
Source: Gene Ontology annotations
Aspect: biological process
Evidence codes: IEA electronic annotation

Any process that results in a change in state or activity of a cell (in terms of movement, secretion, enzyme production, gene expression, etc.) as a result of a sterol stimulus.

Genes annotated directly (1):
- INSIG1 (insulin induced gene 1): involved in, IEA

Further genes annotated to more specific terms (9):
CES1 CYP7A1 GPLD1 GPR155 INSIG2 LRP6 MLC1 OSBPL7 SMO

Identifier: GO:0036315
Parent terms: is a response to sterol; is a cellular response to lipid; is a cellular response to oxygen-containing compound
Child terms with annotated genes: SREBP-SCAP complex retention in endoplasmic reticulum (2); cellular response to cholesterol (8)
